Disease: spinocerebellar ataxia 26
Species: Danio rerio
Database: Alliance of Genome Resources disease annotations
Description: An autosomal dominant cerebellar ataxia that is characterized by slowly progressive ataxia and oculomotor abnormalities, has material basis in mutation in the EEF2 gene.
Identifier: DOID:0050975
Synonyms: SCA26; spinocerebellar ataxia type 26
Parent terms: is a autosomal dominant cerebellar ataxia
Evidence codes: IEA electronic annotation

Associated genes (4):
- eef2a.2 (eukaryotic translation elongation factor 2a, tandem duplicate 2): implicated via orthology, IEA based on EEF2 (Hsa)
- eef2b (eukaryotic translation elongation factor 2b): implicated via orthology, IEA based on EEF2 (Hsa), EFT2 (Sce)
- eef2a.1 (eukaryotic translation elongation factor 2a, tandem duplicate 1): implicated via orthology, IEA based on EEF2 (Hsa)
- eef2l2 (eukaryotic translation elongation factor 2, like 2): implicated via orthology, IEA based on EEF2 (Hsa), EFT2 (Sce)
